Organism: Homo sapiens
Source: Gene Ontology annotations
Aspect: biological process
Evidence codes: IBA biological aspect of ancestor; IDA direct assay; IEA electronic annotation; IGI genetic interaction

Genes annotated directly (7):
- ADCY10 (adenylate cyclase 10): involved in, IEA
- MYOC (myocilin): involved in, IDA PMID:17516541
- PARP1 (poly(ADP-ribose) polymerase 1): involved in, IEA
- DCN (decorin): acts upstream of or within, IGI with KDR PMID:23798385
- MLLT11 (MLLT11 transcription factor 7 cofactor): involved in, IDA PMID:18852119; IBA
- KDR (kinase insert domain receptor): acts upstream of or within, IGI with DCN PMID:23798385
- TSPO (translocator protein): involved in, IEA

GO term: positive regulation of mitochondrial depolarization
Any process that activates, maintains or increases the frequency, rate or extent of the change in the membrane potential of the mitochondria from negative to positive.
Identifier: GO:0051901
Synonyms: up regulation of mitochondrial depolarization; up-regulation of mitochondrial depolarization; upregulation of mitochondrial depolarization
Parent terms: is a regulation of mitochondrial depolarization; is a positive regulation of membrane depolarization
Regulates: positively regulates mitochondrial depolarization
